Organism: Homo sapiens
Source: Harmonizome dataset GO Biological Process Annotations 2015
Set type: biological process

Genes (7):
CTSG, MBL2, NCF1, TUSC2, CAMP, ELANE, TREM1

Set: killing by host of symbiont cells
Any process mediated by an organism that results in the death of cells in the symbiont organism. The symbiont is defined as the smaller of the organisms involved in a symbiotic interaction. (Gene Ontology, GO_0051873)
Link: http://amigo.geneontology.org/amigo/term/GO:0051873
